Organism: Homo sapiens
Source: miEAA, NPInter precursor

microRNAs (2):
- hsa-mir-194-2
- hsa-mir-29c

microRNA set: RP11-44F14.2
